# acyl-CoA dehydrogenase activity

Organism: Homo sapiens
Source: Harmonizome dataset GO Molecular Function Annotations 2023
Set type: molecular function
Association: gene-molecular function associations from curated gene annotations
Measurement: association by literature curation

Catalysis of the reaction: acyl-CoA + acceptor = 2,3-dehydroacyl-CoA + reduced acceptor. (Gene Ontology, GO_0003995)

Genes (11):
- ACAD10 (acyl-CoA dehydrogenase family member 10)
- ACAD11 (acyl-CoA dehydrogenase family member 11)
- ACAD9 (acyl-CoA dehydrogenase family member 9)
- ACADL (acyl-CoA dehydrogenase long chain)
- ACADM (acyl-CoA dehydrogenase medium chain)
- ACADS (acyl-CoA dehydrogenase short chain)
- ACADSB (acyl-CoA dehydrogenase short/branched chain)
- ACADVL (acyl-CoA dehydrogenase very long chain)
- GCDH (glutaryl-CoA dehydrogenase)
- IVD (isovaleryl-CoA dehydrogenase)
- TECR (trans-2,3-enoyl-CoA reductase)

Link: http://amigo.geneontology.org/amigo/term/GO:0003995
